mitochondrial electron transport, NADH to ubiquinone
Sus scrofa, Gene Ontology annotations

The transfer of electrons from NADH to ubiquinone that occurs during oxidative phosphorylation.

Identifier: GO:0006120
Synonyms: oxidative phosphorylation, NADH to ubiquinone
Parent terms: is a aerobic electron transport chain; part of mitochondrial ATP synthesis coupled electron transport
Aspect: biological process
Evidence codes: IBA biological aspect of ancestor; IEA electronic annotation; ISS sequence or structural similarity

Genes annotated directly (8):
- NDUFV1 (NADH:ubiquinone oxidoreductase core subunit V1): involved in, IBA; IEA
- NDUFA7 (NADH:ubiquinone oxidoreductase subunit A7): involved in, IBA
- NDUFB2 (NADH:ubiquinone oxidoreductase subunit B2): involved in, IBA
- NDUFS1 (NADH:ubiquinone oxidoreductase core subunit S1): involved in, IBA
- ND2 (NADH dehydrogenase subunit 2): involved in, IEA; IBA
- NDUFV2 (NADH:ubiquinone oxidoreductase core subunit V2): involved in, IBA; IEA
- NDUFS6 (NADH:ubiquinone oxidoreductase subunit S6): involved in, IEA; IBA
- ND1 (NADH dehydrogenase subunit 1): involved in, IEA; ISS

Genes annotated directly: involved in, IEA (10):
- A0A286ZVX2
- A0A8W4F6P1
- NDUFA10 (NADH:ubiquinone oxidoreductase subunit A10)
- NDUFA11 (NADH:ubiquinone oxidoreductase subunit A11)
- NDUFA8 (NADH:ubiquinone oxidoreductase subunit A8)
- NDUFB6 (NADH:ubiquinone oxidoreductase subunit B6)
- NDUFB8 (NADH:ubiquinone oxidoreductase subunit B8)
- NDUFB9 (NADH:ubiquinone oxidoreductase subunit B9)
- NDUFC2 (NADH:ubiquinone oxidoreductase subunit C2)
- NDUFS3 (NADH:ubiquinone oxidoreductase core subunit S3)

Genes annotated directly: involved in, ISS; IEA (4):
ND3, ND4, ND5, ND6
